Organism: Homo sapiens
Source: Enrichr library Rummagene signatures
Set type: gene sets mined from supplementary tables of open-access papers
Resource: https://rummagene.com/

Labelled down (113):
MEF2D, MYPN, MOGAT2, KCNK4, FOXC2, PTOV1, FAM53B, ACACB, KLHDC7B, LIM2, BAG6, ASB11, KCNJ10, ASIC2, ACSM5, TMBIM6, MINK1, DYRK1B, WIZ, PELP1, NPTX2, LIPC, POM121C, MKNK2, BMPR1B,
MYL7, APBA3, NOS1, DDA1, CPA2, PCIF1, LRRC2, GAD1, GSE1, NTRK1, BEST2, ZSWIM1, CNKSR1, SCGB1A1, PLEKHB1, ECE1, AGAP3, LCN12, GREB1, CANT1, TPCN1, RAB10, ZFPL1, TSC22D1, DEGS2,
EPHB6, PTPN14, KDM4B, MGARP, PNRC1, BRD4, NPR1, TBC1D22B, SACK1C, SF3A2, RABGGTA, ALPK1, TEX264, CRTC1, PLG, TMEM201, DMD, LBX1, SLC26A9, IL6R, WNT7A, FAM89B, POM121B, ALDH1B1, SLC6A4,
RSPO1, ME3, FJX1, USP25, SLC7A5, UPF1, FLRT3, DBP, RHBDF2, B3GALNT2, NEDD4L, PDE7A, ECHDC2, UBE2J2, PADI4, CLPTM1, RNF144B, RASGEF1C, IRX3, KCNA10, GSX2, CAMK2B, SLC25A38, MAST2, TBC1D25,
PNLIPRP1, SMAD4, SGMS2, DYM, SLC49A4, DHRS13, AFF1, NLRP6, RAPGEF1, SYNGR2, POM121, GRIP1, TRIM8

Set: PMC8931935-JCB 202104022 DataS2.xlsx-Venn Down-Down correlation-Common To Our Bioset And DMD But Not In Others
Study: PMC8931935
